GO term: positive regulation of isotype switching to IgA isotypes
Species: Canis lupus familiaris
Database: Gene Ontology annotations
Description: Any process that activates or increases the frequency, rate or extent of isotype switching to IgA isotypes.
Identifier: GO:0048298
Synonyms: positive regulation of class switch recombination to IgA isotypes; positive regulation of class switching to IgA isotypes; positive regulation of isotype switch recombination to IgA isotypes; up regulation of isotype switching to IgA isotypes; up-regulation of isotype switching to IgA isotypes; upregulation of isotype switching to IgA isotypes
Parent terms: is a positive regulation of isotype switching; is a regulation of isotype switching to IgA isotypes
Regulates: positively regulates isotype switching to IgA isotypes
Aspect: biological process
Evidence codes: IBA biological aspect of ancestor; IEA electronic annotation; ISS sequence or structural similarity

Genes annotated directly (4):
- TNFSF13 (TNF superfamily member 13): involved in, IBA; IEA
- TGFB1 (transforming growth factor beta 1): involved in, ISS
- MSH2 (mutS homolog 2): involved in, IEA
- MLH1 (mutL homolog 1): involved in, IEA
